Structure: primordial midbrain channel
Species: Danio rerio
Database: Alliance of Genome Resources curated wild-type expression
Description: The vessel between the anterior cerebral vein and the mid cerebral vein.
Identifier: ZFA:0005017
Synonyms: PMBC
Parent terms: is a vein; part of cranial blood vessel
Aspect: zebrafish anatomy

Genes expressed here (17):
- aplnra (apelin receptor a): (Pharyngula:Prim-5, RNA in situ) PMID:17085078
- cd248b (CD248 molecule, endosialin b): (Pharyngula:Prim-5, RNA in situ) PMID:31451113; (Hatching:Long-pec, RNA in situ) PMID:31451113
- cdh5 (cadherin 5): (Hatching:Long-pec, RNA in situ) PMID:16719917; (Pharyngula:Prim-5, RNA in situ) PMID:16719917
- elmo1 (engulfment and cell motility 1 (ced-12 homolog, C. elegans)): (Pharyngula:Prim-5, RNA in situ) PMID:20466982
- eng (endoglin): (Pharyngula:Prim-5, RNA in situ) PMID:37264878
- fli1 (Fli-1 proto-oncogene, ETS transcription factor): (Pharyngula:Prim-5, RNA in situ) PMID:31451113
- flt4 (fms related receptor tyrosine kinase 4): (Pharyngula:Prim-5, RNA in situ) PMID:17722983
- foxl2b (forkhead box L2b): (Pharyngula:Prim-5, RNA in situ) PMID:36341978
- iqgap2 (IQ motif containing GTPase activating protein 2): (Pharyngula:Prim-5, RNA in situ) PMID:26286209
- mrc1a (mannose receptor, C type 1a): (Pharyngula:Prim-5, RNA in situ) PMID:19504456
- naa35 (N-alpha-acetyltransferase 35, NatC auxiliary subunit): (Pharyngula:Prim-5, RNA in situ) PMID:16484612
- she (Src homology 2 domain containing E): (Pharyngula:Prim-5, RNA in situ) PMID:19504456
- slc34a2aas (solute carrier family 34 member 2a antisense): (Pharyngula:Prim-5, RNA in situ) PMID:28542524; (Larval:Protruding-mouth, RNA in situ) PMID:28542524; 1 more
- st3gal2 (ST3 beta-galactoside alpha-2,3-sialyltransferase 2): (Pharyngula:Prim-5, RNA in situ) PMID:25534026
- stab2 (stabilin 2): (Pharyngula:Prim-25, RNA in situ) PMID:19504456
- tie1 (tyrosine kinase with immunoglobulin-like and EGF-like domains 1): (Pharyngula:Prim-15, RNA in situ) PMID:29724820; (Pharyngula:Prim-5, RNA in situ) PMID:29724820
- yrk (Yes-related kinase): (Pharyngula:Prim-5, RNA in situ) PMID:19504456
